Relations of Homo sapiens TMED3 in curated interaction databases, through Pathway Commons

TMED3 interacts with BLZF1 (IntAct/BioGRID) [PMID 26186194, 28514442, 33961781]; CCPG1 (IntAct/BioGRID) [PMID 26186194, 28514442, 33961781]; CHST8 (BioGRID) [PMID 33961781]; ESR2 (BioGRID) [PMID 29509190]; GORASP1 (BioGRID) [PMID 11739402]; GORASP2 (BioGRID) [PMID 11739402]; HS1BP3 (IntAct/BioGRID) [PMID 26186194, 28514442, 33961781]; KIF14 (BioGRID) [PMID 31586073]; LNPK (IntAct/BioGRID) [PMID 26186194, 28514442]; MOV10 (BioGRID) [PMID 22658674]; MYBBP1A (BioGRID) [PMID 35271311]; NXF1 (BioGRID) [PMID 22658674]; OSBPL8 (BioGRID) [PMID 26186194]; PGRMC1 (BioGRID) [PMID 35271311]; PSMB10 (BioGRID) [PMID 35271311]; SEC23A (IntAct) [PMID 9472029]; SPPL2B (BioGRID) [PMID 33961781]; TCTN2 (BioGRID) [PMID 33961781]; TGOLN2 (BioGRID) [PMID 35696571]; TMED10 (IntAct/BioGRID) [PMID 26186194, 26344197, 28514442, 33961781, 35271311]; TMED2 (IntAct/BioGRID) [PMID 26186194, 26344197, 28514442, 33961781]; TMED4 (IntAct/BioGRID) [PMID 26186194, 28514442, 33961781]; TMED9 (BioGRID) [PMID 33961781]; TMEM30A (IntAct/BioGRID) [PMID 26186194, 28514442, 33961781].